Gene list: RAC1
Species: Homo sapiens
Database: Harmonizome dataset MSigDB Cancer Gene Co-expression Modules
Description: ras-related C3 botulinum toxin substrate 1 (rho family, small GTP binding protein Rac1). The protein encoded by this gene is a GTPase which belongs to the RAS superfamily of small GTP-binding proteins. Members of this superfamily appear to regulate a diverse array of cellular events, including the control of cell growth, cytoskeletal reorganization, and the activation of protein kinases. Two transcript variants encoding different isoforms have been found for this gene. [provided by RefSeq, Mar 2009] (NCBI Entrez Gene Database, 5879)
Link: http://www.broadinstitute.org/gsea/msigdb/cards/MORF_RAC1
Set type: co-expressed gene
Association: gene-gene associations by co-expression of genes across collections of microarray samples
Measurement: gene expression by microarray or RNA-seq

Genes (211):
MTDH, MAP2K2, TMBIM6, PSMD7, COX7A2L, TMED2, SLC10A3, FBXW11, PARG, NCBP2, MAML1, CYCS, GPX4, RBCK1, MYL12B, RAC1, SNRNP200, SEC24C, RAB1A, POLR3C, ANKRD17, XPC, ISCU, ACTN4, SLC4A2,
UBE2A, ARFGEF1, MDH1, DYNC1I2, COPS5, SNX1, PPP1R11, ATG12, PWP1, CSNK1G2, ZNRD2, POLR2C, MTA1, ATP5MF, CYC1, RAD21, PSMB4, PGRMC1, ATP6V0D1, DAP, MRPL28, AP3S1, GANAB, SERP1, SDHC,
CAPZB, BRD8, HNRNPAB, CSNK2B, CNOT3, NDUFC1, PLOD3, SMNDC1, KHDRBS1, ATP6V1H, COX6A1, CS, ATP6AP1, ATOX1, KDELR1, VPS26A, XPO6, LYPLA1, SDHA, C6orf62, DCTN2, NONO, BLOC1S1, GLG1, ZZZ3,
COPS7A, AHCYL1, PSMC2, SEPHS2, ATXN2, MEA1, YWHAB, PRDX4, CFDP1, TRAPPC3, POLR2I, TUG1, XPO7, CLN3, RAN, WBP2, DRG1, PSMB2, SP3, RNF4, FOXK2, RHEB, PDCD6, RAB5A, NSDHL,
ATP2A2, AP2S1, SEM1, CTDNEP1, SEC61G, IST1, STK24, ARPC5, SUMO1, COA1, NUP62, GLB1, CANX, CDK16, HTATSF1, HNRNPA2B1, KARS1, ABR, TMED9, BANF1, COX5A, RPA1, VGLL4, SKP1, EML2,
RAB5B, GFUS, PPP1R7, EBAG9, NIPSNAP1, PRKAG1, IDH3G, SARS1, TMEM106C, UBAP2L, DPM1, FMR1, ARF5, ARCN1, MRPL9, FAM120A, PEX11B, TMEM147, GMFB, PPP2R1A, ATP6V1F, SOD1, EIF2B2, JTB, PSMB6,
HSPA8, SEC13, ENSA, SEC61B, PHF3, CLTC, PSMD8, PCBD1, HACL2, PDAP1, ACTL6A, SHMT1, COX8A, CNIH1, UBE3C, RAF1, BCAP31, UBA1, PIGC, RAD23B, PMM2, SSR4, EI24, PPT1, TIAL1,
PRKAR1A, DDB1, CENPB, OTUB1, GGCT, SUMO2, DOCK3, CRK, UBR5, SNAPC5, SRP9, STX4, STARD7, MORF4L2, RTN4, SMARCD2, DNPEP, MRPS18B, ARF3, SART3, PRPSAP1, GORASP2, METAP1, HADHB, MTCP1,
YIF1A, RAB6A, SYPL1, COPB2, GPAA1, PPP2R5E, AP2M1, SPCS2, F8A1, ARF4, PICALM
